Disease: complex cortical dysplasia with other brain malformations 1
Species: Saccharomyces cerevisiae S288C
Database: Alliance of Genome Resources disease annotations
Description: A complex cortical dysplasia with other brain malformations that has material basis in autosomal dominant inheritance of heterozygous mutation in the tubulin beta 3 class III (TUBB3) gene on chromosome 16q24.3.
Identifier: DOID:0090137
Synonyms: CDCBM1; cortical dysgenesis with pontocerebellar hypoplasia due to TUBB3 mutation
Parent terms: is a autosomal dominant disease; is a complex cortical dysplasia with other brain malformations
Evidence codes: IEA electronic annotation; ISS sequence or structural similarity

Associated genes (1):
- TUB2 (beta-tubulin): implicated, ISS based on TUBB3 (Hsa) PMID:25860149 | implicated via orthology, IEA based on TUBB3 (Hsa)
